Organism: Canis lupus familiaris
Source: Gene Ontology annotations
Aspect: cellular component
Evidence codes: IBA biological aspect of ancestor; IEA electronic annotation; ISS sequence or structural similarity

Genes annotated directly (5):
- TUBG2: is active in, IBA
- TPX2 (TPX2 microtubule nucleation factor): is active in, IEA | located in, IEA
- CCDC66 (coiled-coil domain containing 66): located in, IEA; ISS
- KIF2C (kinesin family member 2C): is active in, IBA
- JTB (jumping translocation breakpoint): colocalizes with, IBA; IEA | located in, IEA

Genes annotated directly: located in, IEA (127):
A0A8I3NJ33 A0A8I3P8I3 A0A8I3PVD0 A0A8I3RTC5 A0A8I3S0P2 ACOT13 AFG2A AFG2B AFMID AGBL5 ANAPC5 ANAPC7 ANKFN1 ARHGEF2 ARL8B ASPM ATAT1 ATM AURKB AURKC BIRC5 BUB1B CAPN6 CBX1 CCAR2
CCDC69 CDC27 CDC42 CDC6 CENPF CENPV CEP170 CIAO2B CLASP1 CLASP2 CLTCL1 CRMP1 CYLD DAPK3 DCTN1 DCUN1D5 DIAPH1 DIDO1 ECT2 EML3 EML4 FLCN HASPIN HAUS1 HMMR
HSPA2 HSPB1 INCENP INO80 INVS KATNB1 KBTBD8 KIF14 KIF15 KIF18A KIF18B KIF20A KIF20B KIF22 KIF23 KIF2A KIFC1 KLHL21 KLHL22 KLHL42 LATS1 LATS2 LEMD2 LIMK2 LOC100683373
LOC100684434 LOC119864225 LOC119864915 LOC119867156 LOC119868166 LOC119868838 MAD1L1 MAD2L2 MAP1S MAP2K5 MAPK1 MMS19 MYH9 MZT1 MZT2B NDE1 NDEL1 NEDD9 NME7 NR3C1 NUDC PAFAH1B1 PARP4 PIN4 PKHD1
PLK1 PPP2R3C PSRC1 RAB24 RACGAP1 RCC2 RGS14 RIF1 RPS3 SACK1D SBDS SEPTIN12 SEPTIN7 SHCBP1 SHCBP1L SIRT2 SKA1 SKA2 SKA3 SNCG SPECC1L SPICE1 TBCK TERF1 TPR
UNC119 ZW10

Genes annotated directly: is active in, IBA | located in, IEA (13):
- FBXO5 (F-box protein 5)
- KIF2B (kinesin family member 2B)
- PRC1 (protein regulator of cytokinesis 1)
- SAC3D1 (SAC3 domain containing 1)
- KATNA1 (katanin catalytic subunit A1)
- CLTC (clathrin heavy chain)
- CHAMP1 (chromosome alignment maintaining phosphoprotein 1)
- TUBG1 (tubulin, gamma 1)
- KATNAL2 (katanin catalytic subunit A1 like 2)
- KATNAL1 (katanin catalytic subunit A1 like 1)
- HEPACAM2 (HEPACAM family member 2)
- CCSAP
- SPAST (spastin)

Further genes annotated to more specific terms (170):
NIN, HNRNPU, CSPP1, KATNBL1, HAUS2, MAP9, TUBGCP3, TACC1, BBLN, CDC7, CEP89, POC1A, DYNLT2B, CEP57, WNK1, KIF3B, CEP250, CFAP100, SPATA17, WDR73, CDK5RAP2, MISP, FBF1, AAAS, CDC14A,
SMC3, NUDCD2, CHMP2B, TBCCD1, DCDC2, SPDL1, A0A8I3MHD5, CEP104, ANKRD53, CENPE, CTNNB1, MAK, KIFAP3, FAM161A, NCOR1, CDC25B, A0A8I3NPG2, EML2, GNAI1, CHMP1A, CDK1, ODF2, MAP10, DPYSL2, CETN1,
UNC119B, CHMP3, HECW2, NUBP2, PKP4, PPP2CB, SPAG5, YEATS2, RALBP1, POLB, TUBB1, CCDC57, CIAO1, ALPK1, A0A8I3MRE1, NEK6, PLK3, LOC102153034, TOPBP1, MCRS1, CEP295, ARL3, TUBGCP2, CALM1, LOC479047,
LUZP1, ESPL1, NUMA1, LOC610150, GEM, FUNDC2, CKAP5, A0A8I3NAT2, CDC16, DLGAP5, AURKA, KANSL3, PLK5, HAUS5, HDAC3, EFHC1, PKD2, CCDC117, MAPRE3, MTCL1, DYNC2I1, INPPL1, ABRAXAS2, TTC28, CEP128,
SPOUT1, CKAP2L, CDCA8, NEK2, TADA2A, CHMP4C, CEP85, STAG2, TUBB4A, KNTC1, RMDN2, CEP19, SGO1, WDR62, CTTN, UMOD, NUP62, LOC100688306, VPS4A, TUBGCP4, TBL1XR1, GSK3B, MAPKBP1, NUP62CL, HAUS6,
CNTRL, CHMP7, RASSF1, CHMP2A, DYNC1I1, MAPRE1, LOC119868017, NEDD1, NEK7, RMDN1, EML1, POC1B, RAB11A, FAM110A, NSMCE1, TTL, A0A8I3MHE3, CFAP53, LOC100682736, CTDP1, A0A8I3P3I5, DYNLL1, DIAPH3, SEPTIN1, CEP44,
A0A8I3PRX9, TUBGCP5, MAPK15, KASH5, TUBGCP6, PPP2CA, CHMP4A, AUNIP, RMDN3, CEP95, LOC102152698, UBXN2B, TOPORS, PLK2, SMC1A, TUBB3, IKBKG, IK, GIT1, KIF11

GO term: spindle
The array of microtubules and associated molecules that forms between opposite poles of a eukaryotic cell during mitosis or meiosis and serves to move the duplicated chromosomes apart.
Identifier: GO:0005819
Parent terms: is a intracellular membraneless organelle; part of microtubule cytoskeleton
Child terms with annotated genes: spindle pole (142); aster (8); spindle microtubule (61); spindle midzone (38); MMXD complex (3); mitotic spindle (104); meiotic spindle (10)
